Disease: anterior segment dysgenesis 7
Species: Rattus norvegicus
Database: Alliance of Genome Resources disease annotations
Description: An anterior segment dysgenesis that has material basis in homozygous or compound heterozygous mutation in the PXDN gene on chromosome 2p25.
Identifier: DOID:0080612
Synonyms: ASGD7; COPOA; sclerocornea with other ocular anomalies
Parent terms: is a autosomal recessive disease; is a anterior segment dysgenesis
Evidence codes: IEA electronic annotation

Associated genes (1):
- Pxdn (peroxidasin): implicated via orthology, IEA based on PXDN (Hsa)
